Curated gene-disease associations, Comparative Toxicogenomics Database
Organism: Homo sapiens

CATARACT 19, MULTIPLE TYPES: LIM2 (OMIM 615277)
CATARACT 20, MULTIPLE TYPES: CRYGS (OMIM 116100)
CATARACT 23, MULTIPLE TYPES: CRYBA4 (OMIM 610425)
CATARACT 3, MULTIPLE TYPES: CRYBB2 (OMIM 601547)
CATARACT 36: TDRD7 (OMIM 613887)
CATARACT 38: AGK (OMIM 614691)
CATARACT 39, MULTIPLE TYPES: CRYGB (OMIM 615188)
CATARACT 4, MULTIPLE TYPES: CRYGD (OMIM 115700)
CATARACT 41: WFS1 (OMIM 116400)
CATARACT 42: CRYBA2 (OMIM 115900)
CATARACT 43: UNC45B (OMIM 616279)
CATARACT 44: LSS (OMIM 616509)
CATARACT 45: SIPA1L3 (OMIM 616851)
CATARACT 46, JUVENILE-ONSET, WITH OR WITHOUT ARRHYTHMIC CARDIOMYOPATHY: LEMD2 (OMIM 212500)
CATARACT 6, MULTIPLE TYPES: EPHA2 (OMIM 116600)
CATARACTS, GROWTH HORMONE DEFICIENCY, SENSORY NEUROPATHY, SENSORINEURAL HEARING LOSS, AND SKELETAL DYSPLASIA: IARS2 (OMIM 616007)
CATEL-MANZKE SYNDROME: TGDS (OMIM 616145)
CATSHL syndrome: FGFR3 (OMIM 610474)
CD59 Deficiency: CD59 (OMIM 612300)
CD8 Deficiency, Familial: CD8A (OMIM 608957)
CDKL5 deficiency disorder: CDKL5 (OMIM 300672)
CEREBELLAR ATROPHY, VISUAL IMPAIRMENT, AND PSYCHOMOTOR RETARDATION: EMC1 (OMIM 616875)
CEREBELLAR DEGENERATION-RELATED AUTOANTIGEN 3: CDR3 (OMIM 602197)
CEREBELLAR DYSFUNCTION WITH VARIABLE COGNITIVE AND BEHAVIORAL ABNORMALITIES: CAMTA1 (OMIM 614756)
CEREBELLOFACIODENTAL SYNDROME: BRF1 (OMIM 616202)
CEREBRAL AMYLOID ANGIOPATHY, ITM2B-RELATED, 1: ITM2B (OMIM 176500)
CEREBRAL ARTERIOPATHY, AUTOSOMAL RECESSIVE, WITH SUBCORTICAL INFARCTS AND LEUKOENCEPHALOPATHY 2: HTRA1 (OMIM 600142)
CEREBRAL PALSY, SPASTIC QUADRIPLEGIC, 3: ADD3 (OMIM 617008)
CEROID LIPOFUSCINOSIS, NEURONAL, 11: GRN (OMIM 614706)
CEROID LIPOFUSCINOSIS, NEURONAL, 13 (KUFS TYPE): CTSF (OMIM 615362)
CHARCOT-MARIE-TOOTH DISEASE, AXONAL, AUTOSOMAL RECESSIVE, TYPE 2A2B: MFN2 (OMIM 617087)
CHARCOT-MARIE-TOOTH DISEASE, AXONAL, TYPE 2CC: NEFH (OMIM 616924)
CHARCOT-MARIE-TOOTH DISEASE, AXONAL, TYPE 2L: HSPB8 (OMIM 608673)
CHARCOT-MARIE-TOOTH DISEASE, AXONAL, TYPE 2O: DYNC1H1 (OMIM 614228)
CHARCOT-MARIE-TOOTH DISEASE, AXONAL, TYPE 2P: LRSAM1 (OMIM 614436)
CHARCOT-MARIE-TOOTH DISEASE, AXONAL, TYPE 2Q: DHTKD1 (OMIM 615025)
CHARCOT-MARIE-TOOTH DISEASE, AXONAL, TYPE 2R: TRIM2 (OMIM 615490)
CHARCOT-MARIE-TOOTH DISEASE, AXONAL, TYPE 2S: IGHMBP2 (OMIM 616155)
CHARCOT-MARIE-TOOTH DISEASE, AXONAL, TYPE 2T: MME (OMIM 617017)
CHARCOT-MARIE-TOOTH DISEASE, AXONAL, TYPE 2U: MARS1 (OMIM 616280)
